# HEY1 (hes related family bHLH transcription factor with YRPW motif 1)

Organism: Homo sapiens
Source: ChEA3 tissue library, cervix
Content: genes co-expressed with the factor in samples of this tissue

Co-expressed genes (300):
TESC, DLX4, AC016717.1, SERPINB6, C1QL1, SMIM10, BMP6, MYO1A, PGM1, DNAAF3, EIF2AK1, ALDOC, MXI1, HPS3, RAB40C, GNMT, CD55, AC112497.1, GEMIN8P4, LMO7, MCRIP2P1, MAP7, FOXF2, MATK, WIPI2,
UBQLN4, FAAHP1, FA2H, RPS11, EFNA3, PPEF1, LHX2, PIERCE1, ADIPOR1, TNFRSF11A, FBXL16, PPME1, DMTN, BCKDHA, BCOR, DOK4, TNNT1, FCHO1, LY6K, PEMT, CDKN1B, PPP1R3C, RP11-242D8.3, RTL8A, HMG20B,
C1orf226, SSTR5, SRGAP2D, TM4SF1, MCU, TRAP1, ZG16B, PAPSS2, HOXC13, CA9, BCKDK, AC068134.10, PDHA1, HOXC10, PPFIA4, TMEM92, SERPINF2, ZNF358, RASGEF1C, FOXC1, GARIN5A, GRK5, RP11-156P1.2, CFL1P5, MTND3P22,
SAMD10, BNIP3, ZIC2, TSPAN8, KRTAP5-1, KRT83, KLF11, DDX41, UBQLN4P1, NDUFB11, HSD17B1P1, RP11-381E24.1, GYS1, ARID3C, EEF2, OTX1, RNF208, NFKBIL1, MTCO3P39, RP11-565P22.6, ZNF768, PABIR2, B4GALT3, STBD1, EIF3B,
SAMD1, EVPLL, SBK2, KRT8P26, EGLN3, ALDOA, DNAAF5, ELK1, PDGFB, NOL3, UBL7, ARAF, PFKP, UBL4A, WBP1LP2, SYDE1, ZNF385A, IGLJCOR18, PHF21A, CCER2, KLHDC3, ZNF653, YBEY, HIBADH, RPL19,
MUC13, IMMT, ITPKA, LSM12P1, AC004383.3, PTPRR, CCN5, KIAA0319, TPI1, RP11-5P18.10, NENF, HEY2, DEPDC7, BARX1, RP13-128O4.3, PCBD1, TRIP10, TTC9B, PRELID1, OSBP2, TOB1, PRSS21, MISP, ASB13, RP11-435I10.3,
GAGE12F, GAGE12G, RPS4X, RP11-56M3.1, GRB10, ZNF395, RPS5, ITSN1, RP5-1022E24.6, RPL36AP43, SDHAF1, NR1H2, APEX2, ITGA5, GPKOW, MEF2B, RPL27, TCF3, TMEM37, FBXL14, FAM131C, PA2G4, FAM107B, ANKRD34A, CCDC110,
CHCHD2P4, ARRDC2, RAD23A, ZDHHC9, RPL29, PYCR1, FAM13A, EMD, AP000275.65, PRDX6, POLD2, FZD10, ANGPTL4, RP11-326L17.1, PGK1, NDRG1, RNF113A, PLP2, RPS2P5, RNF5, ALG1L6P, GCHFR, PAQR5, RPL38, ARL8A,
PARP3, DNER, GPI, CDPF1, MRPL54, IGBP1, FOLR1, PODXL2, BORCS8-MEF2B, PTPRH, PDK3, CDC37, BTBD2, DDX54, MRPS34, GRIN2D, PRDX2, MRPL58, WBP11, RP11-216L13.17, PRSS41, CAMSAP3, ENOX1, COX5BP6, DNAJA3,
RP11-736N17.11, LRP5, PDXP, MSLNL, RNASEH2A, RPS3, ATP5MF-PTCD1, HK2, ZNF579, VKORC1, WASF1, HSD3B7, SRMS, SHD, TBC1D3C, FARSA, ATP5MC2, CSNK2B, PRKAR1B, MRPL10, RTN4RL2, OTUD5, HSPBP1, LAMA1, ECE2,
CDC34, RP11-298A10.2, NRG4, SEZ6L2, LLNLR-304A6.2, NDUFS2, SLC12A3, NAA10, ZNRF2P1, PARS2, MRPS18A, MKRN1, NTS, EPS8L3, SLC25A23, IMPDH1, COMMD3-BMI1, BRINP3, MIF, AKAP8, COX10, FAHD2P1, MESP1, PPP1R14D, C6orf136,
LHPP, LRRC8D, UXT, RP11-22B23.2, PITPNM3, CD19, KLK1, ING2, RTL8C, IRX5, SETD1A, HYI, SH2B2, TEAD4, GAPDH, ANXA11, FKBP8, GNL3LP1, IMPA2, CSPG5, RP11-415I12.2, PKM, METTL26, KCNH4, FOXO4
